Organism: Bos taurus
Source: Gene Ontology annotations
Aspect: molecular function
Evidence codes: IEA electronic annotation

Genes annotated directly (1):
- SLC27A2 (solute carrier family 27 member 2): enables, IEA

GO term: pristanate-CoA ligase activity
Catalysis of the reaction: ATP + pristanate + CoA = AMP + diphosphate + pristanoyl-CoA.
Identifier: GO:0070251
Synonyms: pristanate:CoA ligase (AMP-forming); pristanoyl-CoA ligase activity
Parent terms: is a CoA-ligase activity
